HOMEZ (homeobox and leucine zipper encoding)
Homo sapiens, ChEA3 tissue library, upper GI

Content: genes co-expressed with the factor in samples of this tissue

Co-expressed genes (300):
WNT10B, SHISA8, RPS4XP20, RBMX2P1, MIX23P3, AC067945.3, RP11-106E7.1, HDAC1P1, NPAS1, TM4SF19-DYNLT2B, SETP4, SLC4A11, ATP5MC1P6, FOXJ2, DSG2, RP11-588L15.1, RP11-1042B17.1, SEC23B, BMAL1, PARP10, RP3-384D21.2, GAL3ST3, REEP6, KCNK1, TCHH,
RP11-231N9.1, PAEP, CKS1BP7, CDC20B, TTI1, RPS7P8, AC069542.1, SLC1A5, PHF21B, EDC3, TRAPPC14, AC005014.5, GMNC, CTC-435M10.3, RPS3P7, MSH6, TMPOP2, PLN, RAN, EPCAM, XCL1, WDR12, HNRNPAB, ZNF182, GPD2,
CAND1, ALDOA, RP11-2C24.9, TPM3, KIF3B, FTOP1, PTP4A3, HSD17B12, CLDN4, SV2B, MEN1, SPINDOC, MROH6, MRPL49, SORL1, MPPED2, VCF2, AP000662.9, KMT5C, RPS6KA1, RP13-582O9.6, LDHA, PITRM1, PPID, PRKCI,
FERMT1, ZSCAN16, CAPN1, PKMYT1, SETP2, TK1, SLC39A1, ABCD3, ADGRG1, CPLANE2, BNIP3P33, RPS4XP6, E2F1, RP11-393N4.2, RP11-468E2.1, RTN4RL1, SMAGP, RP11-408E1.1, SLC1A3, PAQR4, TLX3, PPT1, AGPS, MYD88, TPI1,
CH25H, GGCT, RCC2, MAPK11, TDRKH, TMT1B, CHMP4B, GTF2E1, HPRT1, CTNND1, HTR1DP1, PCDHAC2, SFXN4, IPO13, RTEL1, PTGES3, NTAN1P2, RNPEP, LHX2, CHRNA5, PLXNC1, KIT, SPDYE12, GOT2, PFN1,
SLAMF6, C1QBP, GAS2L1, CCAR2, GSTP1, IDNK, RTKN, RPN2, THOC1, TKT, AMIGO1, MCAT, HSPA9, MARS1, TRMT2B, NEIL2, UNC13D, SGCG, RP11-18B3.2, NUP210, LAMP1, API5, BAZ1B, UPF1, AC005262.4,
MTFP1, S100A10, LRBA, CCDC178, HDGF, DYRK3, KDM1A, EGFR, OR7E14P, B4GALT5, MDH2, RP1-130H16.18, CHUK, BIK, ZDHHC12, YTHDF1, TDRD7, MLYCD, TMBIM6, SGK2, GARS1, SH2D3C, PFKP, SLC7A13, TRIM62,
SPR, ESRP1, TSSK6, RP11-327P2.7, ARF3, EIF4H, SEPHS2, RPSAP12, RPS15AP5, PFN2, PADI3, EIF5A, NONO, GJB3, DUX4L50, ACTR2, PTPN1, AL021546.6, CDC25B, UBAP1, NOLC1, MISP, LAMA5, HMGA1, SCD,
TPM4, SUGT1P2, FAM120A, CLDN23, TBC1D3L, HMGB1P31, PKM, DOCK3, GPR87, ACTR3, LRATD1, ILRUN, AMIGO2, PDIA3, ALG1L6P, PPTC7, RP11-715J22.1, SSTR5, HOXD11, KCNJ5-AS1, MYO1E, BTBD18, ZNF350, RPS24P8, ULBP3,
MYBBP1A, RP1-6P5.2, PAX3, RPL30P2, RP11-500M8.7, KRT19, VAX2, SPATA2L, NRM, PDLIM1, EIF3C, SNRPB, COL17A1, PGAM1, CHCHD2, CH507-42P11.8, ANXA2, SCRN1, CCT5, ALX4, RP11-262H14.5, KCNG1, PAX7, GEMIN8P4, ANKRD22,
WNT10A, PGAP4, AL022067.1, LPCAT4, SLC38A1, DARS2, OAS3, ACOT1, ZNF343, EFTUD2, ZNF572, TMEM250, TIGD3, RP11-213G2.1, SLC9A3P2, SLC25A43, DAB2IP, PTBP3, GSR, NEK2P4, SLC25A5P5, TEX19, GJA3, LSM14B, MTMR1,
YWHAB, SNRNP200, RP5-961K14.1, CEP55, RELL1, MMP14, MAPK6, RP11-989E6.13, ANXA2P1, SLC27A6, DUSP5P1, PPP1R26, MYOF, TMED2, RP11-415K20.1, RP11-598P20.3, ATP1A1, RP11-829H16.2, ATIC, HOXD12, OGDHL, PRKCH, GART, TNFRSF12A, HMX1
